Disease: Denys-Drash syndrome
Species: Xenopus laevis
Database: Alliance of Genome Resources disease annotations
Description: A syndrome that is characterized by the association of diffuse mesangial sclerosis (DMS), male pseudohermaphroditism with a 46,XY karyotype, and nephroblastoma that derives from an abnormality in the WT1 gene (Wilms' tumor suppressor gene).
Identifier: DOID:3764
Synonyms: DDS; Drash syndrome; nephropathy, Wilms tumor, and genital anomalies; pseudohermaphroditism, nephron disorder and Wilms' tumor; Wilms tumor and pseudohermaphroditism; Wilms tumor and pseudo- or true hermaphroditism
Parent terms: is a autosomal dominant disease; is a nephroblastoma; is a syndrome; is a 46, XY Disorders of Sex Development
Evidence codes: IEA electronic annotation

Associated genes (2):
- wt1.S (WT1 transcription factor S homeolog): implicated via orthology, IEA based on WT1 (Hsa)
- wt1.L (WT1 transcription factor L homeolog): implicated via orthology, IEA based on WT1 (Hsa)
